Abnormal Notochord Morphology MP:0002825
Mus musculus, Enrichr library MGI Mammalian Phenotype Level 4 2024

Set type: genes associated with a phenotype
Resource: http://www.informatics.jax.org/

Genes (33):
Ptk2, Rpl38, Tcf7l1, Kdm6a, Vangl2, Crb2, Tbx6, Nog, Plpp3, Fn1, Foxc1, Mixl1, Ptpn11, Dact1, T, Hira, THUMPD3-AS1, Zic2, Tjp1, Mib1, Foxp4, Otx2, Dync2li1, Dll1, Stk11,
KIAA1217, Intu, Gli2, Nkx3-2, Ovol2, Palb2, Pax1, Ppp1r35
